GO term: intestinal lipid absorption
Species: Mus musculus
Database: Gene Ontology annotations
Description: A process in which lipids are taken up from the contents of the intestine.
Identifier: GO:0098856
Parent terms: is a intestinal absorption
Child terms with annotated genes: intestinal cholesterol absorption (9)
Aspect: biological process
Evidence codes: IEA electronic annotation; IMP mutant phenotype

Genes annotated directly (2):
- Ugcg (UDP-glucose ceramide glucosyltransferase): involved in, IMP PMID:22851168
- Fabp2 (fatty acid binding protein 2, intestinal): involved in, IEA

Further genes annotated to more specific terms (9):
Lima1 Abcg5 Cel Npc1 Ldlr Cd36 Pnlip Abcg8 Npc1l1
